PD218760
Homo sapiens, Probes & Drugs

Targets (9):
- ALDH1A1 (aldehyde dehydrogenase 1 family member A1): biochemical pActivity 5.85
- AMPC: biochemical pActivity 4.95
- HTR1A (5-hydroxytryptamine receptor 1A): cellular pActivity 4.91
- HTR2A (5-hydroxytryptamine receptor 2A): cellular pActivity 6.52
- HTR6 (5-hydroxytryptamine receptor 6): biochemical pActivity 6.92; cellular pActivity 6.87
- HTR7 (5-hydroxytryptamine receptor 7): cellular pActivity 4.8
- LMNA (lamin A/C): biochemical pActivity 4.65
- RORC (RAR related orphan receptor C): biochemical pActivity 5.25
- TGR: biochemical pActivity 4.3
